microRNA set: DPF2
Species: Homo sapiens
Database: miEAA, NPInter precursor

microRNAs (2):
hsa-mir-222, hsa-mir-24-1
